microRNA set: response to lipopolysaccharide (GO:0032496)
Species: Homo sapiens
Database: miEAA, GO Annotations mature

microRNAs (1):
hsa-miR-142-3p
